GO term: peroxisome fission
Species: Gallus gallus
Database: Gene Ontology annotations
Description: The division of a mature peroxisome within a cell to form two or more separate peroxisome compartments.
Identifier: GO:0016559
Synonyms: peroxisome division; peroxisome proliferation
Parent terms: is a organelle fission; part of peroxisome organization
Aspect: biological process
Evidence codes: IBA biological aspect of ancestor; IEA electronic annotation

Genes annotated directly (4):
- DNM1L (dynamin 1 like): involved in, IBA; IEA
- FIS1 (fission, mitochondrial 1): involved in, IBA; IEA
- OPA1 (OPA1, mitochondrial dynamin like GTPase): involved in, IBA
- PEX11A (peroxisomal biogenesis factor 11 alpha): involved in, IEA; IBA

Genes annotated directly: involved in, IEA (4):
ACOT8, LOC107049500, PEX11B, SEC16B
